Organism: Homo sapiens
Source: Probes & Drugs

Targets (5):
- HSP90AA1 (heat shock protein 90 alpha family class A member 1): biochemical pActivity 5.45
- PAX8 (paired box 8): cellular pActivity 5.69
- PDLIM7 (PDZ and LIM domain 7): cellular pActivity 5.92
- PF3D7_1443900: biochemical pActivity 5.65
- RORC (RAR related orphan receptor C): biochemical pActivity 5.5

Compound: WAY-337530
